Transcription factor: ceh-9 (Homeobox protein ceh-9)
Organism: Caenorhabditis elegans
Source: TFLink, small- and large-scale evidence

Targets (8):
sre-23, ceh-9, egl-3, srh-245, unc-42, mrps-28, apt-9, nkb-3
